# TMEM45A

Organism: Homo sapiens
Source: miEAA, miRTarBase mature

microRNAs (4):
hsa-miR-98-5p, hsa-miR-19b-3p, hsa-miR-181a-5p, hsa-miR-124-3p
